GO term: mRNA splicing, via spliceosome
Species: Candidozyma auris
Database: Gene Ontology annotations
Description: The joining together of exons from one or more primary transcripts of messenger RNA (mRNA) and the excision of intron sequences, via a spliceosomal mechanism, so that mRNA consisting only of the joined exons is produced.
Identifier: GO:0000398
Synonyms: nuclear mRNA splicing, via spliceosome
Parent terms: is a RNA splicing, via transesterification reactions with bulged adenosine as nucleophile; is a mRNA processing
Child terms with annotated genes: spliceosomal complex assembly (1); spliceosomal snRNP assembly (4); mRNA cis splicing, via spliceosome (9)
Aspect: biological process
Evidence codes: IEA electronic annotation

Genes annotated directly: acts upstream of or within, IEA (14):
- B9J08_000166
- B9J08_001065
- B9J08_001782
- B9J08_002908
- B9J08_003574
- B9J08_004070
- B9J08_004495
- B9J08_004598
- B9J08_004784
- B9J08_004907
- CJI97_001541
- CJI97_002049
- CJI97_004061
- CJI97_004991

Further genes annotated to more specific terms (10):
- B9J08_003477
- B9J08_002294
- B9J08_002121
- B9J08_002923
- B9J08_003680
- B9J08_002827
- B9J08_003080
- B9J08_000770
- B9J08_005399
- B9J08_002490
